Myeloid cell, Undefined, Rectal cancer
Mus musculus, CellMarker 2.0

Cell Ontology: CL:0000763
Papers: Inflammatory fibroblasts mediate resistance to neoadjuvant therapy in rectal cancer. Cancer cell 2022 (PMID 35120600)
Tissue: Undefined
Condition: Rectal cancer

Marker genes (2):
- Adgre1 (adhesion G protein-coupled receptor E1): experiment (PMID 35120600)
- Ly6g (lymphocyte antigen 6 family member G): experiment (PMID 35120600)
